Phenotype: abnormal placental labyrinth villi branching morphogenesis
Species: Mus musculus
Database: Mouse Genome Informatics, Mammalian Phenotype annotations of single-gene genotypes
Description: any anomaly in the process in which the branches of the fetal placental villi are generated and organized from the trophoblast-derived epithelium
Identifier: MP:0011528
Parent terms: is a abnormal placental labyrinth villi morphology

Genes whose perturbation gives this phenotype (1):
- Llgl2 (LLGL2 scribble cell polarity complex component): Llgl2<Gt(XS0846)Wtsi>/Llgl2<Gt(XS0846)Wtsi> PMID:21606200
